microRNA set: mannose trimming involved in glycoprotein ERAD pathway (GO:1904382)
Species: Mus musculus
Database: miEAA, GO Annotations indirect mature

microRNAs (21):
- mmu-miR-124-3p
- mmu-miR-758-3p
- mmu-miR-24-3p
- mmu-miR-509-5p
- mmu-miR-741-3p
- mmu-miR-340-5p
- mmu-miR-3064-3p
- mmu-miR-34b-5p
- mmu-miR-495-3p
- mmu-miR-362-3p
- mmu-miR-425-5p
- mmu-miR-882
- mmu-miR-185-5p
- mmu-miR-149-5p
- mmu-miR-1264-3p
- mmu-miR-136-5p
- mmu-miR-329-3p
- mmu-miR-717
- mmu-miR-1192
- mmu-miR-3473a
- mmu-miR-880-3p
